Gene signatures from one study
Organism: Homo sapiens
Source: MSigDB 2026.2.Hs, chemical and genetic perturbations

22 genes: CCND1, HSPA8, IL33R, ITM2A, CD69, KCNK2, PPP1R3F, LUM, CDH1, IL1RAP, PDGFRA, PABPC4, FBXO11, A2M, CRYM, LCP2, HSPA2, IRF8, PARD3, WNT5A, EGR1, HSPA1L
These are: Genes down-regulated in MDA-MB-231 cells (breast cancer, mutated TP53) undergoing aberrant mitosis and necrosis after treatment with 2 nM docetaxel. Source: Table 3S: Fold < 0.
Set name: HERNANDEZ_ABERRANT_MITOSIS_BY_DOCETACEL_2NM_DN

74 genes: AGT, ARHGDIB, ASNS, BNC2, BTRC, CASP7, CD3D, CGA, CHST11, COL5A1, CRLF1, DCT, EPAS1, ERBB3, FILIP1L, FOLH1, GABBR2, GYG2, H2BC21, HMOX1, HOXB2, IFI16, IFI44, IGF1R, IL1RAP, IQGAP2, KLRC3, LCP1, LPAR6, MAF, MARCKS, MCAM, MIF-AS1, MLANA, MST1L, MYB, N4BP2L1, NIPAL3, NPAS2, NR1H2, NR4A3, NRG1, NTN4, PBDC1, PDZK1IP1, PIK3R1, PLA2G15, PLA2R1, PPP2R3A, PRKD3, PRSS23, PTPN3, PTPRM, PXK, RAB31, RASGRF1, SERPINF1, SGK1, SH2D1A, SLC35G2, SLC6A8, SLCO4C1, SSBP2, TGFBR3, THBD, THBS2, TIMP2, TYR, TYRP1, USP4, VHL, VLDLR, WRN, ZFP90
These are: Genes up-regulated in MDA-MB-231 cells (breast cancer, mutated TP53) undergoing aberrant mitosis and necrosis after treatment with 2 nM docetaxel. Source: Table 3S: Fold > 0.
Set name: HERNANDEZ_ABERRANT_MITOSIS_BY_DOCETACEL_2NM_UP

7 genes: HIF1A, CYP1B1, GNAI1, TFRC, GPC3, SDHA, TXNRD1
These are: Genes down-regulated in MCF7 cells (breast cancer, normal TP53) undergoing aberrant mitosis and necrosis after treatment wiht 4 nM docetaxel. Source: Table 1S: Fold < 0.
Set name: HERNANDEZ_ABERRANT_MITOSIS_BY_DOCETACEL_4NM_DN

23 genes: SGK1, TNFRSF11B, HLF, MAF, TIMP3, CERKL, PRAME, TYRP1, NT5E, GHR, POSTN, PMEL, RASGRP1, FGG, H2BC21, MAGEA6, CD53, GEM, MITF, GAGE12F, TP53INP1, MAGEA12, CDKN1A
These are: Genes up-regulated in MCF7 cells (breast cancer, normal TP53) undergoing aberrant mitosis and necrosis after treatment wiht 4 nM docetaxel. Source: Table 1S: Fold > 0.
Set name: HERNANDEZ_ABERRANT_MITOSIS_BY_DOCETACEL_4NM_UP

38 genes: DPYSL2, FIS1, SEMA4C, PDGFC, LTBP3, CDH11, PMEL, RBL1, FHL2, MAN1A1, POLD3, TUBB, CDK2, RASGRF1, MAF, PLOD2, RGS2, KLRK1, SDC2, DTL, CASP7, FBXO5, SNAI2, CTHRC1, GBE1, IGFBP1, CDK1, CLEC2B, GLRX, CDC6, H4C3, CKS1B, ADGRL2, XIST, PDGFRA, CAPG, SLC29A1, UBE2C
These are: Genes down-regulated in MCF7 cells (breast cancer, normal TP53) undergoing mitotic arrest and apoptosis after treatment with 100 nM docetaxel. Source: Table 2S: Fold < 0.
Set name: HERNANDEZ_MITOTIC_ARREST_BY_DOCETAXEL_1_DN

35 genes: ABI3BP, ADGRF2P, AGT, BCHE, CCL21, CGA, DAPK1, DUSP1, EDNRB, ELAVL2, EMP3, FABP3, GAGE12F, GPC3, GYG2, H2BC21, ITM2A, LIX1L, MAGEA5P, MAGEA6, MALAT1, NEK2, PRAME, RGCC, SGK1, SPP1, TACR1, TCEAL9, TIMP3, TMEM98, TNFRSF11B, VAMP8, VEGFC, WNT5A, ZGLP1
These are: Genes up-regulated in MCF7 cells (breast cancer, normal TP53) undergoing mitotic arrest and apoptosis after treatment with 100 nM docetaxel. Source: Table 2S: Fold > 0.
Set name: HERNANDEZ_MITOTIC_ARREST_BY_DOCETAXEL_1_UP

18 genes: A2M, CCN1, CDH1, EGFL7, EGR1, FXYD3, GALNT3, ITGB2, MST1L, MST1R, NCS1, PPP1R3F, SCD, SPRY1, TAT, TGFBR3, VCAN, ZNF232
These are: Genes down-regulated in MDA-MB-231 cells (breast cancer, mutated TP53) undergoing mitotic arrest and apoptosis after treatment with 100 nM docetaxel. Source: Table 4S: Fold < 0.
Set name: HERNANDEZ_MITOTIC_ARREST_BY_DOCETAXEL_2_DN

62 genes: SELENOP, TYR, SGCB, NT5E, DCT, PRKD3, SPTSSB, SLC1A5, DMWD, MT2A, ARRDC4, IL32, LUM, ITM2A, GADD45A, MAP7, MAF, ELMO1, LCP1, TYRP1, PHLDA1, MGST1, LAMA1, APOH, KLF9, SQSTM1, GAGE12F, TPR, CD68, HHEX, CD3D, H4C3, THBS2, MBOAT7, LAMA4, CD47, KLRK1, CSF1, CD69, MT1X, HMGA1, RGP1, CKS2, C11orf68, ARPC1B, ETV4, FOLR1, MARCKSL1, PRSS23, IL33R, S100A2, ASNS, MTA3, TFF1, MCU, ABCA1, H2AC6, SOD2, PLK1, PLAT, H4C2, PLAU
These are: Genes up-regulated in MDA-MB-231 cells (breast cancer, mutated TP53) undergoing mitotic arrest and apoptosis after treatment with 100 nM docetaxel. Source: Table 4S: Fold > 0.
Set name: HERNANDEZ_MITOTIC_ARREST_BY_DOCETAXEL_2_UP

Publication: Hernández-Vargas H et al., PMID 17099726
Datasets: GSE5149
Abstract: Among microtubule-targeting agents, docetaxel has received recent interest owing to its good therapeutic index. Clinical trials have underlined its potential for the treatment of advanced breast cancer, although little is known about its molecular mode of action in this context. We characterized the molecular changes induced by docetaxel in two well-known human breast carcinoma cell lines. Two mechanisms of action according to drug concentration were suggested by a biphasic sensitivity curve, and were further validated by cell morphology, cell cycle and cell death changes. Two to four nanomolar docetaxel induced aberrant mitosis followed by late necrosis, and 100 nM docetaxel induced mitotic arrest followed by apoptosis. Passing through mitosis phase was a requirement for hypodiploidy to occur, as shown by functional studies in synchronized cells and by combining docetaxel with the proteasome inhibitor MG132. Transcriptional profiling showed differences according to cell line and docetaxel concentration, with cell cycle, cell death and structural genes commonly regulated in both cell lines. Although p53 targets were mainly induced with low concentration of drug in MCF7 cells, its relevance in the dual mechanism of docetaxel cytotoxicity was ruled out by using an isogenic shp53 cell line. Many of the genes shown in this study may contribute to the dual mechanism by which docetaxel inhibits the growth of breast cancer cells at different concentrations. These findings provide a basis for rationally enhancing docetaxel therapy, considering lower concentrations, and better drug combinations.
